ZIM2 (zinc finger imprinted 2)
Homo sapiens, ChEA3 tissue library, upper GI

Content: genes co-expressed with the factor in samples of this tissue

Co-expressed genes (300):
GNB5 POLR1G PABPC1P1 SETD4 AC243756.1 RPS20P14 RP11-305M3.2 AC005776.1 HSPA8P16 RP11-478C6.6 IHO1 METTL25 ATP8A2P1 HSPE1P27 CTA-268H5.9 ATP6V0E1 ELOVL3 RP11-15H20.2 PF4V1 TPM3P4 AC007899.3 RPL39P18 SLC16A4 ACSS3 RP11-366M4.11
AC021016.7 RNF144A OVOS2P ELN POU5F1P5 RP4-799P18.5 GEMIN8 ABC7-42418200C9.1 IRF4 COLEC11 CTD-2510F5.6 ZNF815P KBTBD11-OT1 BMPR1A RP5-837I24.5 MSTN MAIP1 AC015688.3 GRM4 PPIAL4E RP11-79P5.10 GPC3 RP4-758J24.4 ISOC2 FNIP2
HMGB3P22 HPR FRZB FNTA RP1-34B20.4 CLDN11 GOLGA8VP RPS23P7 ITGA11 RP11-543E8.2 IER2 AC005229.7 CHEK1 AARD NAA35 AC023283.1 RP4-612B15.2 FGD5 ZNF639 AC004076.7 UBE2V1P1 HSP90AB7P NXF4 AC012066.1 TMEM242
NFYAP1 HMGB1P1 CISH LIMS1 RP11-606M12.1 RP11-298C3.2 HAUS1 RP4-785G19.2 AP000705.8 CALHM2 RP11-6J24.3 TSPYL6 NKAIN3 RP11-621K7.1 NOX4 MROH8 EIF5A2 ZBTB9 BTNL2 CCDC28A-AS1 SMOC1 ANKMY1 DKKL1 TBKBP1 FRG1EP
PNLIPP1 KRT18P59 CCR7 RP11-16F15.2 RP11-58A11.2 WDR19 EMP3 RP11-69L16.5 NEURL2 FGF7 RP11-422P24.9 RP11-114H23.3 KRT10 PRAMEF1 RP11-231P20.6 CTA-85E5.6 MTND1P22 CLEC11A DPH7 RP11-33B1.1 THYN1 TAS2R30 RP11-333E13.2 RP4-765C7.2 RPL10AP1
COLEC12 RP11-494K3.2 DMAC2 SEPTIN7P6 LMO4 RP11-301G23.1 MCMDC2 PTRHD1 P4HA3 FIGNL1 DDIT3 LINS1 ZNF212 RP11-366I13.3 DNASE1 RP11-400K9.1 RNF130 FASTKD3 RPSAP5 ABHD14A HOXB7 RP11-162A12.3 C11orf65 KRABD2 IL19
RP11-255H23.2 CNBD1 KRT8P30 HERC4 TDRD6 CENPC SSX7 MGAT4EP PMS2P2 RPL18AP8 LAG3 ARHGAP15 C1orf167 POMC SLC4A3 UBE2E2 NFKBIB RP11-57C19.2 ZNF432 TSPYL3 EXTL2 ACSM6 DHRS3 SOX5 ACMSD
TPM4P1 DORIP1 AC074019.2 RPS5 PMEL PLSCR4 RP11-1070B7.3 SNAI1 SLC39A8 FAM81A ZFP82 BTN2A1 RPS29 AC002075.4 KDM4B VCF1 MRPS26 MMP23B FAM43B CBX8 ELL3 RP11-357K9.2 THEM4 ZKSCAN5 HMGN2P15
DDX52 OPRL1 TICAM2 RPL35A CDC26 H2BC15 PRP4K TMEM52 ZNF90P3 COG8 SLC2A14 DLK1 PANX2 JADE1 PTH1R INSL6 ANAPC10P1 RRAS MED31 APOOP5 RPL3P1 HSPD1P1 CPNE5 RPL11P5 RP11-417J1.3
NFATC1 RGL1 C1QTNF9 ZNF559 RPSAP74 FRG1DP PWP1 CCDC85A MAGEL2 FAM86LP KCTD15 RPL12P42 TIGD1 PRICKLE3 TRIM60P14 ZFAND2A RP11-480N24.4 KRR1P1 MATN2 PKDCC RP11-209A2.1 PASK CAPN6 MTATP6P27 RP11-654E17.2
RP11-324H7.1 ZNF787 AKR7L PRSS37 RP11-259P15.1 ZNF876P BRINP2 PLD3 MED30 GLYAT DISP1 GALK2 RP11-4M23.4 CCDC150 RP11-175B9.3 RP11-299J3.6 AC131263.1 PRKY CETN3 VN1R2 SRSF7 ZC2HC1A PPP1R18 PPP1R27 POU3F4
PMS1 CTC-359D24.3 RPS27 ARSK PID1 MRI1 RP11-941H19.1 UBE2E3 ELAC1 TATDN3 CTD-2235C13.1 KIF7 FIBIN TOMM6 NTAQ1 PPP1R14B AC074141.1 PFDN2 SMAP1 PPME1 NSUN6 PEG10 FLT3LG NEK9 RPL5P9
